Organism: Danio rerio
Source: Alliance of Genome Resources curated wild-type expression
Aspect: zebrafish anatomy

Genes expressed here (1):
- wnt1 (wingless-type MMTV integration site family, member 1): (Pharyngula:Prim-5, RNA in situ) PMID:15659486; (Segmentation:14-19 somites, RNA in situ) PMID:15659486

Structure: roof plate rhombomere 2
Roof plate that is part of rhombomere 2.
Identifier: ZFA:0000824
Parent terms: is a anatomical entity; is a portion of tissue; part of rhombomere 2; part of roof plate rhombomere region
